lipc
Homo sapiens, Harmonizome dataset GeneRIF Biological Term Annotations

lipase, hepatic. LIPC encodes hepatic triglyceride lipase, which is expressed in liver. LIPC has the dual functions of triglyceride hydrolase and ligand/bridging factor for receptor-mediated lipoprotein uptake. [provided by RefSeq, Jul 2008] (NCBI Entrez Gene Database, 3990)

Set type: biological term
Association: gene-biological term associations from literature-supported statements describing functions of genes
Measurement: association by literature curation

Genes (10):
- ABCA1 (ATP binding cassette subfamily A member 1)
- APOA1 (apolipoprotein A1)
- APOB (apolipoprotein B)
- APOC3 (apolipoprotein C3)
- APOE (apolipoprotein E)
- CETP (cholesteryl ester transfer protein)
- LIPC (lipase C, hepatic type)
- LIPE (lipase E, hormone sensitive type)
- LIPG (lipase G, endothelial type)
- LPL (lipoprotein lipase)
